# ZBTB32 (zinc finger and BTB domain containing 32)

Organism: Homo sapiens
Source: ChEA3 tissue library, retina
Content: genes co-expressed with the factor in samples of this tissue

Co-expressed genes (300):
C19orf67, PRR25, RP13-766D20.1, GATA5, PTGES, IL18, BEGAIN, SLC35G6, RPL12P20, EPPK1, FSTL3, SLC27A2, MYZAP, RP1-169K13.3, SAPCD2P3, CTD-3222D19.2, TESC, KRT7, VTI1BP4, KCNK15, MFSD12, NPY4R2, TMEM238, CPS1, HEATR5A,
SSTR1, H2AC19, VSIG8, NPY4R, C11orf86, RNF225, RP11-599B13.9, ALPI, CT83, ALPP, HOXA13, AKAP8P1, ART1, ALPG, HOXA11, MAGEB2, MISP, PAGE1, RAP2CP1, PRSS21, HOXA10-HOXA9, S100P, RP11-748H22.1, CTC-295J13.3, HOXC11,
MRPS35P3, IGFL1P1, RPS24P17, PSCA, MAGEA3, RP3-406C18.1, FOXN1, CCN5, RP11-470B22.1, PCSK9, TLL1, TNFSF9, FOXQ1, RP11-736N17.9, SPINK6, YOD1, OSBPL5, MYC, CDYL2, SLC12A3, BST2, CYSRT1, EIF1P4, TLX3, POU2AF2,
BIK, C10orf62, MAGEB6, RP13-672B3.5, ZBTB45P2, MAGEA6, RP11-471M2.4, ACP4, PNKDP1, MAGEA9, SLC25A24P1, ZBTB7B, RP11-762N20.1, GLP2R, HOXA10, DUSP9, CTC-479C5.11, AC087762.1, H3C15, H3C14, RPL9P16, H3C13, AK4P1, ZFHX3, EIF2S3,
KB-226F1.4, RNY4P13, AC006130.4, IGHV1OR15-4, RP11-361C13.1, AC092570.1, TEKTIP1, CTB-159G17.4, RPL18P13, MSLNL, GDA, EVPLL, SSU72P6, MEMO1P4, HOXC13, HMX3, LENG9, ABCC2, ASS1P1, RP11-666O2.4, PRR23A, MTND3P1, RP11-528A10.1, RP11-313M3.1, DNMT3L,
AVPI1, CD24P2, ENPP7, NUP98, RP5-1065J22.4, RRM1, PRPS2, RP5-862P8.2, IER5L, HOXC10, LL0XNC01-138C3.2, PRRG2, RP11-368J21.4, RP11-775A1.2, CHST13, RPS3AP2, PRAC2, RP11-170L3.4, RP1-142F18.2, ATP5MC1P6, RP11-145E5.5, CBY3, CTD-2139B15.1, PTMAP4, PHLDB2,
MCRIP2P1, PKP3, TPT1P12, RP11-144G6.13, RNF144B, DOCK5, CLDN7, ALOX12B, NR2F6, JPH1, LY6K, RHOG, ECEL1P3, RP1-85D24.1, RP11-635N19.2, SACK1A, TFRC, RP11-460N20.3, PITX1, LONRF3, SPECC1, AC016577.1, RP1-4G17.5, AC009133.22, H3C4,
CH17-38B12.4, CD55, SACK1H, COLGALT1, PRDM15, S100A4, ECEL1P1, SLC7A5P2, SNRPCP5, EN2, RP11-712L6.8, PZP, RP11-142L1.3, VGLL3, ARAP2, SSU72L4, ALPK2, LIMCH1, MYO1E, H2AC12, HMGN1P2, KIF13A, CH507-9B2.2, H4C9, RP11-354B3.1,
H4C16, PAQR5, RP11-483M24.2, PDXK, FZD10, FBXO46, CFD, H3C10, ANKRD60, NKX2-3, GKN2, RP11-170N16.2, RP11-9M16.3, DNPH1, LGALS9B, RP11-589M2.1, H1-1, TMPRSS9, MAGEB17, MSLN, PDE1A, SIX2, AC013286.1, HMGN1P16, HOXA6,
SLC47A1P1, RP11-810P12.1, ERGIC1, MYPN, H4C14, MCAT, CALHM3, PPP1CB, PPAN, STUM, RRP7A, CIMAP1B, RP11-640B6.1, CTF2P, P2RX5, SNX18P2, RP11-259G18.1, H2BC15, RHOV, RNF223, EYA4, CDR2L, TTLL12, NXPE2, EPGN,
CEBPA, SMS, USF1P1, AC074338.5, PASD1, LONP1, SH3GL1P2, GJB3, IRS2, CHMP2B, SMAD6, RP11-448K10.1, CTD-2138O14.1, RP11-718M20.5, ATP13A3, UPF3AP3, MAGEA12, STAT5A, SOX17, RP11-573D15.1, TMPRSS3, HPDL, HOXC5, REXO4, RP11-59H1.1,
ANXA8, H4C11, SVEP1, RP11-927P21.6, SRMS, RP11-270F18.2, AGFG2, RP11-561C5.4, C19orf33, FAHD1, ZXDB, GAL, H4C1, HHEX, SP5, KLF5, RPL7AP65, AL022344.2, H3P26, EPOP, NUFIP2, LARP4B, TPRKBP2, CD70, STS
